Organism: Mus musculus
Source: Mouse Genome Informatics, Mammalian Phenotype annotations of single-gene genotypes

Genes whose perturbation gives this phenotype (10):
- Gjb3 (gap junction protein, beta 3): Gjb3<tm1Kwi>/Gjb3<tm1Kwi> PMID:11237463
- Tgif1 (TGFB-induced factor homeobox 1): Tgif1<tm1.1Caw>/Tgif1<+> PMID:23459932; Tgif1<tm1.1Caw>/Tgif1<tm1.1Caw> PMID:23459932
- Mecr (mitochondrial trans-2-enoyl-CoA reductase): Mecr<tm1d(EUCOMM)Wtsi>/Mecr<tm1d(EUCOMM)Wtsi> PMID:28369354; Mecr<tm1.1(fabI)Akast>/Mecr<tm1.1(fabI)Akast> PMID:28369354
- Llgl2 (LLGL2 scribble cell polarity complex component): Llgl2<Gt(XS0846)Wtsi>/Llgl2<Gt(XS0846)Wtsi> PMID:21606200
- Adm (adrenomedullin): Adm<tm1Unc>/Adm<tm1Unc> PMID:23635772
- Colgalt1 (collagen beta(1-O)galactosyltransferase 1): Colgalt1<tm1.1Gpt>/Colgalt1<tm1.1Gpt> PMID:31759980
- Fubp1 (far upstream element (FUSE) binding protein 1): Fubp1<tm1.1Dlev>/Fubp1<tm1.1Dlev> PMID:26774856
- Ccdc8 (coiled-coil domain containing 8): Ccdc8<tm1.2Yxi>/Ccdc8<tm1.2Yxi> PMID:31343991
- Myh9 (myosin, heavy polypeptide 9, non-muscle): Myh9<tm6.1(EGFP/MYH9*)Rsad>/Myh9<tm6.1(EGFP/MYH9*)Rsad> PMID:21908426
- Usp22 (ubiquitin specific peptidase 22): Usp22<Gt(RRS377)Byg>/Usp22<Gt(RRS377)Byg> PMID:30718289

Further genes annotated to more specific terms (2):
- Gcm1 (glial cells missing homolog 1)
- Adgrg6 (adhesion G protein-coupled receptor G6)

Phenotype: abnormal placenta intervillous maternal lacunae morphology
any structural anomaly of the spaces of the placenta occupied by maternal blood, into which the fetal labyrinth villi project
Identifier: MP:0011525
Synonyms: abnormal maternal placental labyrinth lumen morphology; abnormal placenta intervillous maternal space morphology; abnormal placenta maternal blood lumen morphology; abnormal placenta maternal blood space morphology
Parent terms: is a abnormal placenta labyrinth morphology
Child terms with annotated genes: increased placenta intervillous maternal lacunae size (4)
